# basal ganglia cerebrovascular disease

Organism: Caenorhabditis elegans
Source: Alliance of Genome Resources disease annotations
Evidence codes: IEA electronic annotation

A pathological condition caused by impaired blood flow in the basal regions of cerebral hemispheres (BASAL GANGLIA), such as INFARCTION; HEMORRHAGE; or ISCHEMIA in vessels of this brain region including the lateral lenticulostriate arteries. Primary clinical manifestations include involuntary movements (DYSKINESIAS) and muscle weakness (HEMIPARESIS).

Associated genes (1):
- gsnl-1 (Gelsolin-like protein 1): marker via orthology, IEA based on GSN (Hsa)

Identifier: DOID:10991
Synonyms: Basal Ganglia Vascular Disease; basal ganglia vascular diseases; Lenticulostriate Vascular Disease; Lenticulostriate Vascular Diseases; Lenticulostriate Vasculopathies; Lenticulostriate Vasculopathy
Parent terms: is a cerebrovascular disease; is a basal ganglia disease
